SNU13
Homo sapiens, Enrichr library huMAP

Set type: proteins that physically interact with the named protein or belong to its complex
Resource: http://proteincomplexes.org/

Genes (22):
CDC5L, CDC73, CPSF6, DDX17, DDX23, DDX3X, DDX5, DHX15, EFTUD2, PRPF19, PRPF31, PRPF40A, PRPF6, PRPF8, SART1, SF3A3, SNRPD1, SNRPD2, SRRT, TCERG1, THOC2, USP39
